Organism: Mus musculus
Source: RegNetwork

Targets (7):
- Cyp19a1 (cytochrome P450, family 19, subfamily a, polypeptide 1)
- Ddx20 (DEAD box helicase 20)
- Esr1 (estrogen receptor 1 (alpha))
- Esr2 (estrogen receptor 2 (beta))
- Gnrh1 (gonadotropin releasing hormone 1)
- Gnrhr (gonadotropin releasing hormone receptor)
- Sox9 (SRY (sex determining region Y)-box 9)

Regulator: Foxl2 (forkhead box L2)
